Organism: Rattus norvegicus
Source: miEAA, GO Annotations indirect mature

microRNAs (1):
- rno-miR-25-3p

microRNA set: acetyltransferase activity (GO:0016407)
